Disease: developmental and epileptic encephalopathy 53
Species: Rattus norvegicus
Database: Rat Genome Database disease ontology annotations
Description: A developmental and epileptic encephalopathy characterized by infantile onset of intractable seizures, hypotonia, poor or absent global development, severe intellectual disability and spastic quadriplegia that has material basis in homozygous or compound heterozygous mutation in the SYNJ1 gene on chromosome 21q22.
Identifier: DOID:0080464
Synonyms: DEE53; early infantile epileptic encephalopathy 53; EIEE53
Parent terms: is a early infantile epileptic encephalopathy; is a autosomal recessive disease; is a developmental and epileptic encephalopathy
Evidence codes: ISO sequence orthology

Genes annotated directly (1):
- Synj1 (synaptojanin 1): ISO from OMIM; ISO from ClinVar PMID:16199547
